Organism: Homo sapiens
Source: Enrichr library BioPlex 2017
Set type: proteins that physically interact with the named protein or belong to its complex
Resource: http://bioplex.hms.harvard.edu/

Genes (15):
- ACTA1 (actin alpha 1, skeletal muscle)
- AHNAK2 (AHNAK nucleoprotein 2)
- ALOX5 (arachidonate 5-lipoxygenase)
- EEF1A2 (eukaryotic translation elongation factor 1 alpha 2)
- EEPD1 (endonuclease/exonuclease/phosphatase family domain containing 1)
- EPHA2 (EPH receptor A2)
- MICAL1 (microtubule associated monooxygenase, calponin and LIM domain containing 1)
- NCAM1 (neural cell adhesion molecule 1)
- PAG1 (phosphoprotein membrane anchor with glycosphingolipid microdomains 1)
- PTPRG (protein tyrosine phosphatase receptor type G)
- RAP2A (RAP2A, member of RAS oncogene family)
- RRAS (RAS related)
- SRC (SRC proto-oncogene, non-receptor tyrosine kinase)
- VASN (vasorin)
- YES1 (YES proto-oncogene 1, Src family tyrosine kinase)

Set: NCSTN
